Gene list: PMC6547541-13059 2019 1713 MOESM2 ESM.xlsx-Clo DN-Unnamed 60
Species: Homo sapiens
Database: Enrichr library Rummagene signatures
Study: PMC6547541
Set type: gene sets mined from supplementary tables of open-access papers
Resource: https://rummagene.com/

Labelled down (13):
DENND2B, OTUD7B, SPAG9, TAF8, TICAM1, TRIM8, TTLL12, U2AF2, ZBTB16, ZSCAN5A, ZSCAN5B, ZSCAN5C, ZSCAN5DP
